RCAN1
Homo sapiens, Enrichr library BioPlex 2017

Set type: proteins that physically interact with the named protein or belong to its complex
Resource: http://bioplex.hms.harvard.edu/

Genes (15):
- AMY1C (amylase alpha 1C)
- CLEC3A (C-type lectin domain family 3 member A)
- CST2 (cystatin SA)
- CST5 (cystatin D)
- DCPH1 (damage control phosphatase 1)
- GSK3A (glycogen synthase kinase 3 alpha)
- GSK3B (glycogen synthase kinase 3 beta)
- IGHA1 (immunoglobulin heavy constant alpha 1)
- PABIR1 (PP2A Aalpha (PPP2R1A) and B55A (PPP2R2A) interacting phosphatase regulator 1)
- PPP3CA (protein phosphatase 3 catalytic subunit alpha)
- PPP3CB (protein phosphatase 3 catalytic subunit beta)
- PPP3CC (protein phosphatase 3 catalytic subunit gamma)
- PPP3R1 (protein phosphatase 3 regulatory subunit B, alpha)
- SRBD1 (S1 RNA binding domain 1)
- ZG16B (zymogen granule protein 16B)
